microRNA set: Amino sugar and nucleotide sugar metabolism
Species: Rattus norvegicus
Database: miEAA, KEGG mature

microRNAs (1):
rno-miR-378a-3p
